sensory perception of smell
Xenopus laevis, Gene Ontology annotations

The series of events required for an organism to receive an olfactory stimulus, convert it to a molecular signal, and recognize and characterize the signal. Olfaction involves the detection of chemical composition of an organism's ambient medium by chemoreceptors. This is a neurological process.

Identifier: GO:0007608
Synonyms: olfaction; scent perception; sense of smell; smell perception
Parent terms: is a sensory perception of chemical stimulus
Aspect: biological process
Evidence codes: IEA electronic annotation

Genes annotated directly (1):
- omp.S (olfactory marker protein S homeolog): acts upstream of or within, IEA
